Atherosclerosis
Homo sapiens, Enrichr library PheWeb 2019

Set type: genes mapped to variants associated with a trait
Resource: http://pheweb.sph.umich.edu/

Genes (24):
NOL4 TPCN2 PMP2 SPATA9 TENT4A CLIP4 AJAP1 SETX LPIN1 RTKN2 SCNN1B RHOBTB3 PCDH10 SYNPR TBC1D22A PTP4A2 MCHR2 XPNPEP1 CHL1 MAT2B TRAPPC11 AC107021.1 TTLL10 ATP5PO
